Phenotype: ventral arm of pharyngeal sclerite
Species: Drosophila melanogaster
Database: FlyBase phenotype annotations (phenotypic class, or the anatomical structure affected)
Description: Ventral process (arm) of the pharyngeal sclerite that directly contacts the pharynx.
Identifier: FBbt:00007163
Synonyms: ventral cornua; ventral plate; ventral wing
Parent terms: is a cuticular specialization; part of pharyngeal sclerite

Genes whose perturbation gives this phenotype (4):
- kn (knot): kn<KN2> PMID:10704845; kn<KN4> PMID:10704845
- sic (sichel): sic<1> (maternal effect, cold sensitive)
- sim (single-minded): sim<1>
- Su(var)3-9 (Suppressor of variegation 3-9): Su(var)3-9<ptn> PMID:11238407
